# ZNF28

Organism: Homo sapiens
Source: miEAA, miRTarBase mature

microRNAs (52):
- hsa-miR-3655
- hsa-miR-3972
- hsa-miR-19a-5p
- hsa-miR-6074
- hsa-let-7i-5p
- hsa-miR-4776-3p
- hsa-miR-1262
- hsa-miR-3927-3p
- hsa-miR-15b-3p
- hsa-miR-19b-2-5p
- hsa-miR-98-5p
- hsa-miR-490-5p
- hsa-miR-155-5p
- hsa-miR-5006-5p
- hsa-miR-4500
- hsa-miR-5093
- hsa-miR-4517
- hsa-let-7g-5p
- hsa-miR-6134
- hsa-let-7f-5p
- hsa-miR-4451
- hsa-miR-3911
- hsa-let-7c-5p
- hsa-miR-3613-3p
- hsa-miR-1202
- hsa-let-7d-5p
- hsa-miR-6769a-5p
- hsa-miR-6736-5p
- hsa-miR-4458
- hsa-miR-4307
- hsa-miR-19b-1-5p
- hsa-miR-2681-3p
- hsa-let-7e-5p
- hsa-miR-6831-5p
- hsa-miR-548c-3p
- hsa-let-7b-5p
- hsa-miR-4755-3p
- hsa-miR-4701-3p
- hsa-miR-644a
- hsa-miR-2052
- hsa-miR-6748-5p
- hsa-miR-6799-5p
- hsa-miR-6769b-5p
- hsa-miR-425-3p
- hsa-miR-4272
- hsa-miR-6771-5p
- hsa-miR-203a-5p
- hsa-miR-5583-3p
- hsa-miR-3688-3p
- hsa-let-7a-5p
- hsa-miR-147a
- hsa-miR-6746-5p
